Organism: Homo sapiens
Source: ChEA3 tissue library, all tissues
Content: genes co-expressed with the factor in samples of this tissue

Co-expressed genes (300):
RP11-331F4.4, SYCN, AQP12B, REG1CP, CLPS, CTRL, KLK1, PLA2G1B, IL22RA1, AMY2A, CELA3B, REG3G, PRSS3P2, CELA3A, CTRB1, GP2, CELA2A, PNLIPRP1, PRSS3, PRSS2, CEL, CUZD1, SERPINI2, PNLIPRP2, ERP27,
PRSS1, CTRC, CPA2, CTRB2, CELA2B, CPA1, PNLIP, BHLHA15, PDIA2, CELP, AMY2B, NR1D1, NR5A2, CPB1, CCKAR, TCN1, HEYL, IFRD1, GUCA1C, REG1A, SLC25A31, GATM, GNMT, MATN4, C3orf52,
HID1, TPM3P1, RP11-792A8.3, ABC13-47488600E17.1, SLC43A1, IQCN, TPST2, TMED11P, AKR7A3, BACE1, SLC41A1, ATXN7, HOMER2, DDX4, MTUS1, RP11-1113L8.6, SPINK1, SEL1L, REG1B, SLC16A12, EPB41L4B, NR0B2, PABPC4, INCA1, PKHD1,
NANOGP4, CTC-575D19.1, RP11-219A15.1, SLC26A9, TRIB1, AC004381.6, BTG2, TC2N, NFIC, SLC4A4, SLC16A10, SDK1, ZCWPW1, TMEM52, PSMD8P1, MTCYBP3, CATSPERB, SMC1B, SPATA22, CTAGE7P, RAB11FIP1, RAD51AP2, DMRTC2, RP11-47G11.2, TMEM51,
BAG3, ATF3, LSMEM1, COBLL1, TRBV7-6, SH3RF2, AC079248.1, MAJIN, TRBV23-1, DMRTB1, CLMN, SNRPGP4, GATA4, SYCP3, TBC1D8, ONECUT1, RP11-60C6.5, TMCO5A, RIPK4, NPAS2, TEX13D, IGHV3-62, RNF113B, MTCO2P12, AC079753.4,
CTD-2339M3.1, ADAP1, NPHS1, IMPA2, MEIKIN, DAZL, KSR1, STK31, MAEL, SYCE1, CTD-2200P10.1, RASEF, KASH5, RP11-216M21.1, RP11-12A20.6, ERN1, CH507-216K13.1, MYO5C, TDRD9, SPO11, ANKRD26P1, HORMAD2, SYCP1, SLC38A3, PTF1A,
TRAV13-1, NUCKS1P1, MTRNR2L8, TARM1, PDZPH1P, KRT8P21, CFTR, FAM27E3, KRT18P6, ZNF585B, RBP1, TOPAZ1, YBX3, RNF212B, PPP3R2, FAM169BP, ATXN3, HOXD1, TCEA3, DUSP8, FKBP6, KRT18P62, MLXIP, SHOC1, SHC2,
HORMAD1, RBM47, ALDH1L2, NUPR1, REG3A, FAM9A, TNK1, GGTLC1, PELI2, KLHL2P1, CHN2, FAM3B, F8A3, FOXD4L3, PHF8, NDP, TEX14, DEPP1, HLA-V, HCG9P5, TMED6, PLXNA2, AC009299.4, FAM187B2P, TRPV5,
HSPH1, WDR87, RIBC2, RPL7P32, GPHA2, RP11-356C4.6, RORC, PAIP2B, BTBD19, MROH7, MPV17L, CTB-50L17.14, SPX, STAG3, BORCS8, FOXP4, ERRFI1, ADGRF2P, NOMO3, BICDL2, NLRP9P1, MINDY1, RGL3, SYT15, PACSIN2,
CTD-2244C20.1, ZNF704, ZAN, WDR64, AKR7L, FOSB, MECOM, ZNF33B, EIF3KP1, TEX101, TDH, PRSS16, HDGFL1, PAGE2B, NCOA1, USO1, PPP1R10, SYVN1, SIDT2, CTD-2372A4.1, PER1, TP53TG3B, NOMO1, ATP5MFP6, EIF2AK3,
ELAPOR1, RP13-279N23.2, HPN, NFKBIZ, ZNF710, RNF186, RP11-536C10.3, ANPEP, SIRPAP1, MED14, AC126365.1, JADE3, DPEP3, UBE4B, TRHDE, GSG1L, GGTLC3, FHIP1A, MEF2D, PRDX4, EEIG1, FLRT2, PSMD10, TECPR1, LARP1B,
RP4-809F4.1, SLC39A5, MYLIP, ACKR2, SNTB1, LNX2, PRDM2, AGO2, TPCN1, MAP7D2, DDX18P5, GYG1, TSPYL2, DLG3, ARSL, ZNF541, C5orf47, RP11-382H24.2, ANKRD30BP3, TEX11, C9orf152, PNRC1, SERPINA4, AC133551.1, ANHX

Transcription factor: RBPJL (recombination signal binding protein for immunoglobulin kappa J region like)
